carbohydrate transmembrane transporter activity
Caenorhabditis elegans, Gene Ontology annotations

Enables the transfer of carbohydrate from one side of a membrane to the other.

Identifier: GO:0015144
Parent terms: is a transmembrane transporter activity
Child terms with annotated genes: glycerol transmembrane transporter activity (5); sugar transmembrane transporter activity (29)
Aspect: molecular function
Evidence codes: IEA electronic annotation

Genes annotated directly: enables, IEA (6):
R144.6 F49C12.6 W06A7.4 T19A6.4 W02D3.4 K07F5.12

Further genes annotated to more specific terms (34):
aqp-1, aqp-2, aqp-3, aqp-7, aqp-8, C03B1.13, C03B1.7, C35A11.4, F11D5.5, F11D5.7, F13B12.2, F48E3.2, F53H8.3, fdgt-1, fdgt-2, K08F9.1, K08H10.6, K09C4.1, K09C4.4, K09C4.5, R09B5.11, slcf-2, swt-1, swt-2, swt-3,
swt-4, swt-5, swt-6, swt-7, Y37A1A.3, Y39B6A.41, Y39E4B.5, Y61A9LA.1, ZK829.9
